Organism: Homo sapiens
Source: MSigDB 2026.2.Hs, GO biological process

Members (5):
BCL6, FOXJ1, MEF2C, RC3H1, TNFAIP3

Gene list: GOBP_REGULATION_OF_GERMINAL_CENTER_FORMATION
regulation of germinal center formation
Exact source: GO:0002634
